Organism: Caenorhabditis elegans
Source: WormEnrichr library Coexpression Predicted GO Molecular Function 2018
Set type: genes predicted for the term from their co-expression with genes already linked to it

Genes (191):
spe-10, T19D12.5, spe-41, htas-1, R10D12.10, Y116A8C.24, uggt-2, Y69F12A.1, wht-8, fer-1, W01B6.5, T11F8.4, F53C3.1, F57B9.8, ZK507.1, best-11, acl-13, scrm-6, T05F1.8, B0524.2, T05A7.6, scrm-7, nte-2, D2024.1, frk-1,
eppl-1, spe-6, tag-314, W06F12.3, W03A5.1, F26E4.5, C10G11.8, oatr-1, mib-1, marc-2, hpd-1, spe-8, F26A1.3, clp-6, F59A3.8, C52E4.7, ttbk-8.2, T21G5.1, Y71G12B.17, W03G9.5, gst-42, ttbk-2.2, F32B4.2, B0207.7, cpb-2,
Y38H8A.4, pck-3, acdh-8, ZK354.2, fog-3, C55C3.8, C09B9.85, F22B3.8, best-25, abt-1, best-26, ZK970.8, Y44A6D.5, C27A7.5, catp-4, abt-5, K06H7.8, T09B4.7, Y92H12A.2, bre-1, C34B2.3, F33D11.7, ZC581.7, dpyd-1, K11C4.1,
ZC581.2, kmo-2, ugt-13, Y39G8C.2, dhhc-12, klp-17, D2045.5, ttbk-2.1, best-12, C27D6.11, tag-191, elo-8, T15B12.2, sulp-6, cyn-6, F25F2.1, ZK622.1, C05C12.1, kin-21, C14C10.1, C08F8.6, R11E3.1, Y47G6A.13, paf-1, T05C12.1,
F23C8.8, C33F10.12, ZK354.6, nkb-2, F38E1.3, C49C8.1, marc-1, F26A1.4, K07A3.3, ZK666.8, B0218.5, spe-55, F35C11.3, wht-6, gskl-2, T06C10.3, ant-1.3, dao-3, F59A6.4, ftn-2, W02B12.12, asg-2, C27D8.1, kin-24, kin-26,
gldc-1, wht-4, Y65B4A.9, C06A8.6, daf-22, K09E4.1, C55C3.4, cdc-25.4, M05D6.1, F36H12.9, Y52D5A.2, ssp-19, C28A5.6, H05L14.1, C31H2.4, ctl-1, ant-1.4, hprt-1, kin-5, rnh-1.1, C18H7.4, C55B7.10, scrm-8, twk-37, Y69E1A.3,
C50F4.10, hecw-1, his-70, Y73B6A.1, Y106G6E.1, ttbk-8.1, ubc-24, ZK945.8, tag-344, elo-7, obr-2, spe-21, C56G2.5, clp-3, C14A4.13, T25B9.5, cyn-2, C09D4.3, wht-5, gst-10, ZK507.3, C35E7.10, F21F3.2, Y43C5B.2, F23C8.7,
F37A4.5, T25B9.4, spe-4, C25A8.5, ben-1, M7.7, best-6, agxt-1, C50H2.7, K09B11.5, scrm-5, R13H9.6, F41G3.5, alh-12, Y39G8B.1, mps-3

Gene list: cysteine synthase activity (GO:0004124)
